Organism: Homo sapiens
Source: ChEA3 tissue library, skin
Content: genes co-expressed with the factor in samples of this tissue

Co-expressed genes (300):
TMEM236, CATSPERG, PCDHB11, ZBTB8B, MORN3, RP4-701O16.5, SLC28A2, CRX, OLA1P2, ATP1A4, ZNF556, RHBG, BCL2L14, ACSL6, C5AR2, CTD-2521M24.4, ADAM29, XKR4, SMIM31, ZNF713, TRIM73, AICDA, HCAR1, TCF23, PDZD7,
ABHD18, TMEM213, ZNF383, MRPS17P1, MEFV, FRRS1L, RP5-961K14.2, SSTR2, SAG, CDH7, SEPTIN14, ZNF345, PTGES3L, ZNF554, C9orf85, CA5A, SCIMP, ZNF726, MOBP, RP11-307A17.2, USHBP1, SPIB, CTRC, PLEKHD1, FCAR,
MYH7B, MAP3K15, ZNF665, RP11-15G8.1, NPFFR1, CLNK, GFI1B, PDE4C, RP11-2I17.1, MOGAT3, TRPM8, NLRP12, UPB1, LRRD1, PPP5D1P, SLC5A5, BCL2L15, LRRC2, ZNF774, RP11-515E23.1, MAST1, AKR1D1, F2RL3, PRR19, CEP83,
ZNF385C, NUGGC, ZC3H8, FAM227A, RP11-77H9.1, AP4S1, MPLKIP, HMGB1P8, RP11-570L14.1, ZNF844, RP11-586D19.1, RP11-169L17.3, ZNF793, SLC26A8, RP13-198D9.4, LRRC74B, NMNAT1, CYP1A2, CHRNA7, SPIRE2, PDCD6IPP2, NKAP, PTCHD1, SYT5, CABP4,
ZNF891, ZNF382, NDST3, ZNF620, ADGRD2, CRPPA, TERB1, FN3K, FAM9C, ANKRD62, SLC52A1, IL12RB1, KLB, KIF6, HAMP, OLA1P3, SCRG1, HIF3A, RP11-804M7.1, AP3B2, FFAR4, AC016712.1, RP5-1000K24.2, GEMIN6, RP5-859M6.1,
AC110926.4, SLC11A1, STRC, RASGRP3, KLHL35, GUSBP3, ZNF527, TRIM13, DACT3, KIR3DX1, C2orf81, ZNF829, CDC20B, KCNG4, HRG, ANKS1B, CD22, RP11-111M22.2, TSLIG3C, SLC14A2, RBFOX3, PSPN, CFAP74, OR51E2, ZNF570,
SLC60A2, RP11-347C12.3, CTB-134H23.3, ASB18, GP2, SLC19A3, MTCO1P25, CMB9-22P13.1, SCN3B, ZRSR2, FFAR2, SVOP, METTL2B, ZBTB25, RP11-551L14.4, ARL11, ST18, CYP3A43, SIGLEC10, MYT1L, TLCD2, HOGA1, FAM221A, DNAJB7, RP11-624J6.2,
ACBD7, MKRN9P, DIRAS2, PPM1K, AP006285.1, AP006285.2, DAND5, CEACAM22P, PKD1L2, ABHD1, CHST6, IYD, RIMS2, IAPP, C2orf92, ZNF19, KCNA7, TMEM191C, RYR3, SLC29A4, TRAPPC2, SV2C, SLC36A2, NIBAN3, P2RX5-TAX1BP3,
WDR31, ZFP14, ZNF835, YWHAQP5, AL354828.2, RSPH10B2, ZNF99, COL28A1, ZNF716, IZUMO2, CCDC198, PRR27, POU5F1B, RP11-617J18.1, OR7D2, PMCHL2, RP11-648O15.1, SLC13A5, ZBTB8A, ATP6AP1L, CCDC27, CFAP97D1, RP11-52B19.10, FLJ42102, ZNF320,
RP11-1348G14.1, TMEM266, ZNF557, PABIR3, CELA2A, ZNF101, RP11-229P13.2, CTC-281F24.3, LGSN, CCDC62, EFCAB12, KCNK3, CACNG8, TPTE2P2, RP3-449O17.1, GTF2IRD2, DRAXIN, BEND2, ZNF169, RPS6P20, DYNC2LI1, RBM22P2, RP11-809N15.3, RP11-1016B18.1, AC073065.3,
NSRP1, LRMDA, C8orf34, LRRC36, CCDC90B, AGBL1, CSTL1, GPR82, E2F3P2, CNR2, LILRA5, LDHBP1, RP11-44F14.1, SLC47A1, MDS2, CHRNB4, TLR10, PDE6A, DGKB, NEK5, PCDHGA8, TRIM58, RPLP0P2, RP11-270M14.1, CFAP92,
ZNF681, CD300LG, RP11-484L7.1, STKLD1, WNT9B, LILRA2, NCMAP, ZNF674, VENTXP4, AKAP5, BTNL9, WDR17, KBTBD12, IL40, STMND1, DNAJC22, AL049794.1, AK9, EYS, ZNF766, TVP23C, SPMIP5, AC156455.2, MCF2L2, ZNF843

Transcription factor: ZNF566 (zinc finger protein 566)
